diabetes mellitus
Homo sapiens, GenCC gene-disease validity submissions

Identifier: MONDO:0005015

Genes (4):
- EIF2S3 (eukaryotic translation initiation factor 2 subunit gamma): strong (x-linked, Genomics England PanelApp)
- ZBTB20 (zinc finger and BTB domain containing 20): strong (autosomal dominant, Genomics England PanelApp)
- ABCC8 (ATP binding cassette subfamily C member 8): definitive (semidominant, Ambry Genetics)
- PAX6 (paired box 6): strong (autosomal dominant, Genomics England PanelApp)
